erythrokeratodermia variabilis et progressiva 6
Rattus norvegicus, Rat Genome Database disease ontology annotations

An erythrokeratodermia variabilis that is characterized by erythematous hyperkeratotic plaques that develop within the first year of life, beginning on distal extremities and progressing to involve the face, wrists, and ankles, with sparing of volar surfaces and that has material basis in heterozygous mutation in the TRPM4 gene on chromosome 19q13.

Identifier: DOID:0080766
Synonyms: EKVP6
Parent terms: is a erythrokeratodermia variabilis; is a autosomal dominant disease
Evidence codes: ISO sequence orthology

Genes annotated directly (1):
- Trpm4 (transient receptor potential cation channel, subfamily M, member 4): ISO from OMIM; ISO from ClinVar PMID:16199547
